Organism: Homo sapiens
Source: Harmonizome dataset COMPARTMENTS Curated Protein Localization Evidence Scores
Set type: cellular component
Association: protein-cellular component associations by integrating evidence from manual literature curation
Measurement: association by literature curation

Genes (72):
- BLM (BLM RecQ like helicase)
- BRD4 (bromodomain containing 4)
- SYCP2 (synaptonemal complex protein 2)
- NCAPD3 (non-SMC condensin II complex subunit D3)
- CHMP1A (charged multivesicular body protein 1A)
- CHEK1 (checkpoint kinase 1)
- RCC1 (regulator of chromosome condensation 1)
- RRS1 (regulator of ribosome synthesis 1)
- NIFK (nucleolar protein interacting with the FHA domain of MKI67)
- TUBG1 (tubulin gamma 1)
- RAD51 (RAD51 recombinase)
- SUV39H1 (SUV39H1 histone lysine methyltransferase)
- UBE2I (ubiquitin conjugating enzyme E2 I)
- SYCE3 (synaptonemal complex central element protein 3)
- PLK1 (polo like kinase 1)
- SMC1A (structural maintenance of chromosomes 1A)
- STAG3 (STAG3 cohesin complex component)
- LRPPRC (leucine rich pentatricopeptide repeat containing)
- NOL6 (nucleolar protein 6)
- TTN (titin)
- CCNB1 (cyclin B1)
- P3H4 (prolyl 3-hydroxylase family member 4 (inactive))
- DMC1 (DNA meiotic recombinase 1)
- RGS12 (regulator of G protein signaling 12)
- CENPC (centromere protein C)
- FKBP6 (FKBP prolyl isomerase family member 6 (inactive))
- CENPA (centromere protein A)
- NDC80 (NDC80 kinetochore complex component)
- AURKB (aurora kinase B)
- KIFAP3 (kinesin associated protein 3)
- MSH4 (mutS homolog 4)
- MLH1 (mutL homolog 1)
- MSH5 (mutS homolog 5)
- SYCE1 (synaptonemal complex central element protein 1)
- MLH3 (mutL homolog 3)
- SYCE2 (synaptonemal complex central element protein 2)
- ADD3 (adducin 3)
- HUS1 (HUS1 checkpoint clamp component)
- HSPA2 (heat shock protein family A (Hsp70) member 2)
- DNMT3L (DNA methyltransferase 3 like)
- SYCP1 (synaptonemal complex protein 1)
- SMC3 (structural maintenance of chromosomes 3)
- HUS1B (HUS1 checkpoint clamp component B)
- TOPBP1 (DNA topoisomerase II binding protein 1)
- SYCE1L (synaptonemal complex central element protein 1 like)
- CDX2 (caudal type homeobox 2)
- RNF212 (ring finger protein 212)
- CCNB1IP1 (cyclin B1 interacting protein 1)
- H2AX (H2A.X variant histone)
- REC8 (REC8 meiotic cohesin complex component)
- RPA1 (replication protein A1)
- RAD21L1 (RAD21 cohesin complex component like 1)
- BUB1 (BUB1 mitotic checkpoint serine/threonine kinase)
- WAPL (WAPL cohesin release factor)
- TEX12 (testis expressed 12)
- TEX11 (testis expressed 11)
- H1-6 (H1.6 linker histone, cluster member)
- RAD9A (RAD9 checkpoint clamp component A)
- NEK2 (NIMA related kinase 2)
- LIG3 (DNA ligase 3)
- INCENP (inner centromere protein)
- CENPE (centromere protein E)
- HORMAD1 (HORMA domain containing 1)
- BUB1B (BUB1 mitotic checkpoint serine/threonine kinase B)
- SGO1 (shugoshin 1)
- SMC1B (structural maintenance of chromosomes 1B)
- KMT5B (lysine methyltransferase 5B)
- KMT5C (lysine methyltransferase 5C)
- SS18L1 (SS18L1 subunit of BAF chromatin remodeling complex)
- RAD21 (RAD21 cohesin complex component)
- SUN2 (Sad1 and UNC84 domain containing 2)
- RAD9B (RAD9 checkpoint clamp component B)

Gene set: condensed nuclear chromosome
A highly compacted molecule of DNA and associated proteins resulting in a cytologically distinct structure that remains in the nucleus. (Gene Ontology, GO_0000794)
